histone H4K12 methyltransferase activity
Rattus norvegicus, Gene Ontology annotations

Catalysis of the reaction: S-adenosyl-L-methionine + histone H4 L-lysine (position 12) = S-adenosyl-L-homocysteine + histone H4 N6-methyl-L-lysine (position 12). This reaction is the addition of a methyl group to the lysine residue at position 12 of the histone H4 protein.

Identifier: GO:0140984
Synonyms: histone H4 lysine 12-specific methyltransferase activity; histone H4K12 methylation; histone lysine N-methyltransferase activity (H4-K12 specific); histone methylase activity (H4-K12 specific); histone methyltransferase activity (H4-K12 specific); histone-H4K12 methyltransferase activity
Parent terms: is a protein-lysine N-methyltransferase activity; is a histone H4 methyltransferase activity
Aspect: molecular function
Evidence codes: ISO sequence orthology

Genes annotated directly (1):
- Hemk2 (HemK methyltransferase 2, ETF1 glutamine and histone H4 lysine): enables, ISO
